Bacterial Celldivision protein FtsZ (Bact ftsZ)
Therapeutic Target Database, clinical trial target

Gene: Bact ftsZ
Synonyms: FtsZprotein; FtsZ
Class: Peptidase
Function: Essential cell division protein that forms a contractile ring structure (Z ring) at the future cell division site. The regulation of the ring assembly controls the timing and the location of cell division. One of the functions of the FtsZ ring is to recruit other cell division proteins to the septum to produce a new cell wall between the dividing cells. Binds GTP and shows GTPase activity.

Drugs by highest clinical status
Phase 1: TXA709
Investigative: Phosphomethylphosphonic Acid Guanylate Ester (inhibitor); 5'-Guanosine-Diphosphate-Monothiophosphate (inhibitor); Guanosine-5'-Diphosphate (inhibitor)
